Organism: Pseudomonas aeruginosa PAO1
Source: Gene Ontology annotations
Aspect: molecular function
Evidence codes: IBA biological aspect of ancestor

Genes annotated directly: enables, IBA (4):
braD, PA4912, PA4910, braF

GO term: L-phenylalanine transmembrane transporter activity
Enables the transfer of L-phenylalanine from one side of a membrane to the other. L-phenylalanine is 2-amino-3-phenylpropanoic acid.
Identifier: GO:0015192
Synonyms: L-phenylalanine permease activity
Parent terms: is a aromatic amino acid transmembrane transporter activity; is a L-amino acid transmembrane transporter activity
